primary methylamine oxidase activity
Aspergillus nidulans FGSC A4, Gene Ontology annotations

Catalysis of the reaction: a primary methyl amine + H2O + O2 = an aldehyde + H2O2 + NH4+.

Identifier: GO:0008131
Synonyms: primary-amine:oxygen oxidoreductase (deaminating) activity
Parent terms: is a monoamine oxidase activity
Child terms with annotated genes: L-amino-acid oxidase activity (2); D-amino-acid oxidase activity (3)
Aspect: molecular function
Evidence codes: IBA biological aspect of ancestor; IEA electronic annotation

Genes annotated directly: enables, IBA; IEA (5):
- ANIA_01586 (amine oxidase)
- ANIA_07641 (peroxisomal copper amine oxidase)
- ANIA_02532 (copper amine oxidase)
- ANIA_08454 (uncharacterized protein)
- ANIA_05690 (amine oxidase)

Further genes annotated to more specific terms (5):
ANIA_00174 ANIA_01808 ANIA_02350 ANIA_07187 ANIA_10863
